Organism: Sus scrofa
Source: Gene Ontology annotations
Aspect: cellular component
Evidence codes: IBA biological aspect of ancestor; IEA electronic annotation

Genes annotated directly (2):
- RSF1 (remodeling and spacing factor 1): part of, IEA; IBA
- SMARCA5 (SWI/SNF related, matrix associated, actin dependent regulator of chromatin, subfamily a, member 5): part of, IEA

GO term: RSF complex
An ISWI complex that contains an ATPase subunit of the ISWI family (SNF2H in mammals) and an RSF1 homolog. It mediates nucleosome deposition and generates regularly spaced nucleosome arrays. In mammals, RSF is involved in regulation of transcription from RNA polymerase II promoters).
Identifier: GO:0031213
Synonyms: remodeling and spacing factor complex
Parent terms: is a ISWI-type complex
